Organism: Homo sapiens
Source: MSigDB 2026.2.Hs, GO biological process

Members (11):
CARTPT CHRNB2 CXCL12 GDNF GRK2 GRM5 KCNB1 OPRK1 OXT STX1A SYT1

Gene set: GOBP_POSITIVE_REGULATION_OF_CATECHOLAMINE_SECRETION
positive regulation of catecholamine secretion
Exact source: GO:0033605
